Organism: Homo sapiens
Source: Rat Genome Database disease ontology annotations
Evidence codes: IAGP association of genotype and phenotype

Genes annotated directly (1):
- VRK1 (VRK serine/threonine kinase 1): IAGP from OMIM; IAGP from ClinVar PMID:19646678; IAGP from ClinVar PMID:24126608; 1 more

Disease: autosomal recessive distal hereditary motor neuronopathy 10
An autosomal recessive distal hereditary motor neuronopathy characterized by distal muscle weakness and atrophy predominantly affecting the lower limbs and resulting in gait abnormalities and that has material basis in homozygous or compound heterozygous mutation in the VRK1 gene on chromosome 14q32.
Identifier: DOID:0081429
Synonyms: distal hereditary motor neuropathy, autosomal recessive 10; HMNR10; VRK1-related motor neuron disease
Parent terms: is a autosomal recessive distal hereditary motor neuronopathy
